Meis1
Homo sapiens, Harmonizome dataset MotifMap Predicted Transcription Factor Targets

Meis homeobox 1. Homeobox genes, of which the most well-characterized category is represented by the HOX genes, play a crucial role in normal development. In addition, several homeoproteins are involved in neoplasia. This gene encodes a homeobox protein belonging to the TALE ('three amino acid loop extension') family of homeodomain-containing proteins. [provided by RefSeq, Jul 2008] (NCBI Entrez Gene Database, 4211)

Set type: transcription factor
Association: target gene-transcription factor associations predicted using known transcription factor binding site motifs
Measurement: association by computational motif search

Genes (80):
TRMO, TLE4, ENAM, DLEU1, LORICRIN, CHN2, MAGI2, COL1A2, KALRN, LINC00856, FRK, CPSF4L, CYLD, PDX1, EPHA3, PPFIA2, PLCL2, SLC4A3, ACADSB, DYSF, MIR4318, BMP1, ADAMTS14, HOXA13, IL4,
SMDT1, LIN28A, TGIF1, PDE4B, PLAC8L1, HOXD3, MAPK8IP1, TRIM24, MTFP1, CCDC126, B3GALT2, VPS37A, L3MBTL3, EIF6, LHX9, CPA3, R3HCC1, WWC1, TRAC, DHX40, MTMR1, CELF2, PLCB4, AGAP3, KCNK12,
FREM2, TMEM35A, ASCL5, XRN2, DICER1-AS1, USP47, ADGRB3, PBX3, USP15, GREB1L, PPP3CA-DT, KIF5C, DRD2, WAC, HSPH1, NFIA, MGC16275, SARS1, FANCM, MIR3064, SOX4, HOXA3, HMGA2, MEIS2, PALLD,
DEFB133, TBX2, ONECUT2, KRTAP17-1, PLD5
